Organism: Schizosaccharomyces pombe
Source: Gene Ontology annotations
Aspect: cellular component
Evidence codes: IEA electronic annotation

Genes annotated directly (2):
- mlh1 (MutL family protein Mlh1): part of, IEA
- pms1 (MutL family mismatch-repair protein Pms1): part of, IEA

Further genes annotated to more specific terms (2):
- msh2
- msh6

GO term: mismatch repair complex
Any complex formed of proteins that act in mismatch repair.
Identifier: GO:0032300
Parent terms: is a protein-containing complex; part of intracellular anatomical structure
Child terms with annotated genes: MutSalpha complex (2); MutLalpha complex (2)
